GO term: microprocessor complex
Species: Homo sapiens
Database: Gene Ontology annotations
Description: A protein complex that binds to heme and to pri-miRNAs, and is required for the formation of a pre-microRNA (pre-miRNA), the initial step of microRNA (miRNA) biogenesis. The complex is composed of the double-stranded-RNA-specific RNase Drosha (also called RNASEN) and the RNA-binding protein DGCR8 (heme-free or heme-bound forms). Within the complex, DGCR8 function as a molecular anchor necessary for the recognition of pri-miRNA at dsRNA-ssRNA junction and directs RNASEN/Drosha to cleave the 3' and 5' strands of a stem-loop to release hairpin-shaped pre-miRNAs.
Identifier: GO:0070877
Parent terms: is a nuclear protein-containing complex; is a ribonuclease III complex
Aspect: cellular component
Evidence codes: IBA biological aspect of ancestor; IDA direct assay; IEA electronic annotation; IPI physical interaction

Genes annotated directly (2):
- DGCR8 (DGCR8 microprocessor complex subunit): part of, IDA PMID:15574589; IPI PMID:24581491; IEA; IBA
- DROSHA (drosha ribonuclease III): part of, IDA PMID:15574589; IPI PMID:24581491; IBA
